Organism: Mus musculus
Source: miEAA, miRWalk Organs mature

microRNAs (2):
mmu-miR-155-5p mmu-miR-124-3p

microRNA set: Microglia
